Organism: Homo sapiens
Source: DisGeNET, all sources
Class: Finding

Score 0.1 to 0.3 (19):
ATP6V1A, CACNA1A, CLCN7, DYRK1A, MTOR, GNAS, ITPR1, KCNMA1, NF1, PURA, SCN2A, BRSK2, TUBB3, CPLX1, CLP1, TBC1D24, ARID1B, PIEZO2, KCNMA1-AS1

Disease: Delayed fine motor development
UMLS: C4023681
